peptide transport
Xenopus tropicalis, Gene Ontology annotations

The directed movement of peptides, compounds of two or more amino acids where the alpha carboxyl group of one is bound to the alpha amino group of another, into, out of or within a cell, or between cells, by means of some agent such as a transporter or pore.

Identifier: GO:0015833
Parent terms: is a transport
Child terms with annotated genes: peptide secretion (8); oligopeptide transport (14)
Aspect: biological process
Evidence codes: IEA electronic annotation

Genes annotated directly (1):
- abcb9 (ATP binding cassette subfamily B member 9): acts upstream of or within, IEA

Further genes annotated to more specific terms (22):
abcb1, abcb10, abcb11.2, abcb5, abcb8, abcc1, abcc6, fam3b, hnf1a, hnf1b, LOC100485969, LOC100489744, LOC100494740, LOC100494753, mafa, ptprn, ptprn2, selenot, slc15a1, slc15a2, slc15a4, slc30a8
